Organism: Rattus norvegicus
Source: Rat Genome Database Pathway Ontology annotations
Evidence codes: IDA direct assay; IEA electronic annotation

Genes annotated directly (1):
- Bcat2 (branched chain amino acid transaminase 2): IDA PMID:11733007; IEA from KEGG

Genes annotated directly: IEA from KEGG (9):
Vars1, Lars1, Pdha1, Iars1, Vars2, Lars2, Bcat1, Pdha2, Pdhb

Pathway: valine, leucine and isoleucine biosynthetic pathway
Those metabolic pathways involved in the synthesis of valine, leucine and isoleucine - the three, dietary essential, branched amino acids.
Identifier: PW:0000072
Parent terms: is a amino acid metabolic pathway (KEGG)
